Organism: Homo sapiens
Source: Biocyc, Enrichment Map gene sets

Genes (4):
AHCY MAT1A MAT2A MAT2B

Pathway: L-methionine degradation
Identifier: METHIONINE-DEG1-PWY
